TMCC3
Homo sapiens, miEAA, NPInter mature

microRNAs (16):
- hsa-miR-4326
- hsa-miR-3151-5p
- hsa-miR-16-2-3p
- hsa-miR-195-3p
- hsa-miR-3123
- hsa-miR-762
- hsa-miR-570-3p
- hsa-miR-491-3p
- hsa-miR-571
- hsa-miR-3169
- hsa-miR-219a-2-3p
- hsa-miR-10b-3p
- hsa-miR-3144-3p
- hsa-miR-3146
- hsa-miR-145-3p
- hsa-miR-1910-5p
